Baciguent
Homo sapiens, DSigDB

Evidence: approved drug, PubChem bioassay activity

Targets (2):
- EGFR (epidermal growth factor receptor): IC50 5.377 uM
- LCK (LCK proto-oncogene, Src family tyrosine kinase): IC50 1.923 uM
